ZC3HC1 (Homo sapiens): relations recorded in curated interaction databases

ZC3HC1 interacts with AASDHPPT (BioGRID) [PMID 22863883]; ADARB1 (BioGRID) [PMID 32433965]; AHNAK2 (BioGRID) [PMID 33961781]; ALDH3A1 (BioGRID) [PMID 33961781]; ALK (BioGRID/HPRD) [PMID 12748172]; ALOX12B (BioGRID) [PMID 33961781]; ALOXE3 (BioGRID) [PMID 33961781]; ANKRD39 (BioGRID) [PMID 33961781]; APP (BioGRID) [PMID 21832049]; ARG1 (BioGRID) [PMID 33961781]; ARL14 (BioGRID) [PMID 35844135]; ARL8B (BioGRID) [PMID 33961781]; ASPRV1 (BioGRID) [PMID 33961781]; ATP6V1C2 (IntAct/BioGRID) [PMID 26186194, 28514442, 33961781]; ATXN1 (IntAct) [PMID 32814053]; BCAR1 (BioGRID) [PMID 33001583]; CALML3 (BioGRID) [PMID 33961781]; CALML5 (BioGRID) [PMID 33961781]; CASP14 (BioGRID) [PMID 33961781]; CBR1 (BioGRID) [PMID 33961781]; CBX3 (BioGRID) [PMID 34079125]; CCNB1 (BIND/BioGRID) [PMID 16009132, 17389604, 26474281, 28115489]; CCNF (BioGRID) [PMID 36114006]; CCT8L2 (BioGRID) [PMID 33961781]; CDC5L (IntAct/BioGRID) [PMID 20467437].
ZC3HC1 interacts with CDSN (BioGRID) [PMID 33961781]; CRYAB (BioGRID) [PMID 33961781]; CUL1 (BioGRID) [PMID 16009132, 17389604, 35831314]; CUL3 (BioGRID) [PMID 35563538]; DCUN1D2 (BioGRID) [PMID 33961781]; DSC1 (BioGRID) [PMID 33961781]; DSC3 (BioGRID) [PMID 33961781]; DSG1 (BioGRID) [PMID 33961781]; DSP (BioGRID) [PMID 33961781]; EHD4 (BioGRID) [PMID 22863883]; ELOVL1 (BioGRID) [PMID 33961781]; ENDOU (BioGRID) [PMID 33961781]; EP300 (BioGRID) [PMID 33742100]; EPB41L5 (BioGRID) [PMID 33961781]; EPPK1 (BioGRID) [PMID 33961781]; EPS8L1 (BioGRID) [PMID 33961781]; ETNPPL (IntAct/BioGRID) [PMID 28514442, 33961781]; EVPL (BioGRID) [PMID 33961781]; FLG (BioGRID) [PMID 33961781]; FZR1 (BioGRID) [PMID 22205987]; GAN (BioGRID) [PMID 33961781]; GDPD3 (BioGRID) [PMID 33961781]; GPX7 (IntAct/BioGRID) [PMID 28514442, 33961781]; GRN (IntAct/BioGRID) [PMID 26186194, 28514442, 33961781]; GSDMA (BioGRID) [PMID 33961781].
ZC3HC1 interacts with GTF3C4 (BioGRID) [PMID 22863883]; H2BC10 (IntAct/BioGRID) [PMID 25281560, 34079125]; H2BC4 (IntAct/BioGRID) [PMID 25281560, 34079125]; H2BC6 (IntAct/BioGRID) [PMID 25281560, 34079125]; H2BC7 (IntAct/BioGRID) [PMID 25281560, 34079125]; H2BC8 (IntAct/BioGRID) [PMID 25281560, 34079125]; H3-7 (BioGRID) [PMID 33961781]; HNRNPA1 (BioGRID) [PMID 22863883]; IL36G (BioGRID) [PMID 33961781]; IL36RN (BioGRID) [PMID 33961781]; IMPA2 (BioGRID) [PMID 33961781]; IVL (BioGRID) [PMID 33961781]; JTB (BIND) [PMID 16009132]; JUP (BioGRID) [PMID 33961781]; KDELR2 (BioGRID) [PMID 24981860]; KLK7 (BioGRID) [PMID 33961781]; LGALS7 (BioGRID) [PMID 33961781]; LGALS7B (BioGRID) [PMID 33961781]; LGALSL (BioGRID) [PMID 33961781]; LY6G6C (BioGRID) [PMID 33961781]; MAPK1 (BioGRID) [PMID 22955283, 33961781]; MAPK3 (BioGRID) [PMID 22955283]; MEN1 (BioGRID) [PMID 33961781]; MINDY3 (IntAct/BioGRID) [PMID 26186194, 28514442, 33961781]; NAGK (BioGRID) [PMID 33961781].
ZC3HC1 interacts with NCCRP1 (BioGRID) [PMID 33961781]; NPM1 (HPRD) [PMID 12748172]; NXF2 (IntAct/BioGRID) [PMID 28514442, 33961781]; NXF2B (IntAct/BioGRID) [PMID 28514442, 33961781]; PDPK1 (IntAct/BioGRID) [PMID 21900206]; PFKL (BioGRID) [PMID 22863883]; PICK1 (BioGRID) [PMID 33961781]; PKP1 (BioGRID) [PMID 33961781]; PKP3 (BioGRID) [PMID 33961781]; PLEKHA4 (BioGRID) [PMID 31091453]; PLK1 (IntAct/BioGRID) [PMID 25659891, 28514442, 32707033, 33961781]; PMVK (BioGRID) [PMID 33961781]; POF1B (BioGRID) [PMID 33961781]; PPL (BioGRID) [PMID 33961781]; PPP2R5A (BioGRID) [PMID 33961781]; PRKCB (IntAct/BioGRID) [PMID 31980649]; PRKN (BioGRID) [PMID 35509820]; PSMA5 (BioGRID) [PMID 34831298]; RBX1 (BioGRID) [PMID 16009132, 35831314]; RDH12 (BioGRID) [PMID 33961781]; RPL38 (BioGRID) [PMID 22863883]; S100A2 (BioGRID) [PMID 33961781]; S100B (BioGRID) [PMID 33961781]; SALL2 (IntAct/BioGRID) [PMID 28514442]; SASS6 (IntAct/BioGRID) [PMID 28514442, 33961781].
ZC3HC1 interacts with SBSN (BioGRID) [PMID 33961781]; SDR16C5 (BioGRID) [PMID 33961781]; SDR9C7 (BioGRID) [PMID 33961781]; SEPTIN5 (BioGRID) [PMID 33961781]; SERPINA12 (BioGRID) [PMID 33961781]; SERPINB13 (BioGRID) [PMID 33961781]; SERPINB2 (BioGRID) [PMID 33961781]; SERPINB5 (BioGRID) [PMID 33961781]; SERPINB7 (BioGRID) [PMID 33961781]; SERPINB8 (BioGRID) [PMID 33961781]; SKP1 (BIND/BioGRID) [PMID 16009132, 17389604, 22205987, 26474281, 28115489, 33961781 and 1 more]; SPRED1 (IntAct) [PMID 32814053]; SPRR1B (BioGRID) [PMID 33961781]; SPTBN2 (BioGRID) [PMID 33961781]; SRBD1 (IntAct/BioGRID) [PMID 28514442, 33961781]; SULT2B1 (BioGRID) [PMID 33961781]; TAFA3 (IntAct/BioGRID) [PMID 28514442, 33961781]; TGM1 (BioGRID) [PMID 33961781]; TGM3 (BioGRID) [PMID 33961781]; TGM5 (BioGRID) [PMID 33961781]; TIPARP (BioGRID) [PMID 35439318]; TNFSF11 (IntAct/BioGRID) [PMID 21900206]; TPPP3 (BioGRID) [PMID 33961781]; TPR (IntAct/BioGRID) [PMID 28514442, 33961781, 36857168]; TREX2 (BioGRID) [PMID 33961781].
ZC3HC1 interacts with TRIM29 (BioGRID) [PMID 33961781]; TRIM55 (BioGRID) [PMID 31391242]; TRIM63 (BioGRID) [PMID 31391242]; TRIM67 (BioGRID) [PMID 36215168]; TRIP13 (BioGRID) [PMID 22863883]; TSC22D1 (IntAct/BioGRID) [PMID 21900206]; UCHL1 (IntAct) [PMID 32814053]; YWHAE (BioGRID) [PMID 16260042]; YWHAG (IntAct) [PMID 17353931].
ZC3HC1 is in a complex with CUL1 (CORUM) [PMID 16009132]; RBX1 (CORUM) [PMID 16009132]; SKP1 (CORUM) [PMID 16009132].